CNPY3 (Homo sapiens): relations recorded in MSigDB transcription factor motif sets

CNPY3 has its expression controlled by ELK1; HIF1A; MTF1; MYC; PITX2; SP1; ZBTB18.